Organism: Arabidopsis thaliana
Source: Gene Ontology annotations
Aspect: molecular function
Evidence codes: IBA biological aspect of ancestor; IDA direct assay; IEA electronic annotation; IMP mutant phenotype; ISS sequence or structural similarity

Genes annotated directly (4):
- SPS2F: enables, IDA PMID:24994761; IEA; IBA
- SPS1F: enables, IDA PMID:24994761; IEA; IBA
- SPS3F: enables, IDA PMID:24994761; IEA; IBA
- ATSPS4F: enables, IMP PMID:21309792; IDA PMID:24994761; IEA; ISS; 1 more

GO term: sucrose-phosphate synthase activity
Catalysis of the reaction: UDP-glucose + D-fructose 6-phosphate = UDP + sucrose 6-phosphate.
Identifier: GO:0046524
Parent terms: is a UDP-glucosyltransferase activity
